Organism: Rattus norvegicus
Source: Alliance of Genome Resources disease annotations
Evidence codes: IEA electronic annotation

Associated genes (1):
- Acox2 (acyl-CoA oxidase 2): implicated via orthology, IEA based on ACOX2 (Hsa)

Disease: congenital bile acid synthesis defect 6
A congenital bile acid synthesis defect characterized by increased liver enzymes, decreased cholesterol, and increased serum and urine levels of bile acid intermediates that has material basis in homozygous mutation in the ACOX2 gene on chromosome 3p14.
Identifier: DOID:0111067
Synonyms: CBAS6
Parent terms: is a congenital bile acid synthesis defect
